Fluorouracil
Homo sapiens, Harmonizome dataset DrugBank Drug Targets

Link: http://www.drugbank.ca/drugs/DB00544
Set type: drug
Association: protein-drug associations by manual literature curation
Measurement: association by literature curation

Genes (19):
ABCC3, ABCC4, ABCC5, ABCG2, ALB, CYP1A2, CYP2A6, CYP2C8, CYP2C9, DPYD, MTHFR, PPAT, SLC22A7, SLC29A1, TYMP, TYMS, UMPS, UPP1, UPP2
